Set: regulation of the force of heart contraction
Species: Homo sapiens
Database: Harmonizome dataset GO Biological Process Annotations
Description: Any process that modulates the extent of heart contraction, changing the force with which blood is propelled. (Gene Ontology, GO_0002026)
Link: http://amigo.geneontology.org/amigo/term/GO:0002026
Set type: biological process
Association: gene-biological process associations from curated gene annotations
Measurement: association by literature curation

Genes (27):
- CSRP3 (cysteine and glycine rich protein 3)
- GLRX3 (glutaredoxin 3)
- ADRA1B (adrenoceptor alpha 1B)
- RYR2 (ryanodine receptor 2)
- NOS3 (nitric oxide synthase 3)
- ATP1A1 (ATPase Na+/K+ transporting subunit alpha 1)
- PRKCA (protein kinase C alpha)
- ATP2A2 (ATPase sarcoplasmic/endoplasmic reticulum Ca2+ transporting 2)
- MYH7 (myosin heavy chain 7)
- ATP2B4 (ATPase plasma membrane Ca2+ transporting 4)
- ADRA1A (adrenoceptor alpha 1A)
- GAA (alpha glucosidase)
- NOS1 (nitric oxide synthase 1)
- ATP1A2 (ATPase Na+/K+ transporting subunit alpha 2)
- MYL3 (myosin light chain 3)
- PLN (phospholamban)
- GRK2 (G protein-coupled receptor kinase 2)
- IFNG (interferon gamma)
- CAMK2D (calcium/calmodulin dependent protein kinase II delta)
- SLC8A1 (solute carrier family 8 member A1)
- MYL4 (myosin light chain 4)
- MYH6 (myosin heavy chain 6)
- CAV1 (caveolin 1)
- SLC9A1 (solute carrier family 9 member A1)
- EDN2 (endothelin 2)
- ADRB1 (adrenoceptor beta 1)
- ADM (adrenomedullin)
